Organism: Homo sapiens
Source: Harmonizome dataset GO Biological Process Annotations 2025
Set type: biological process
Association: gene-biological process associations from curated gene annotations
Measurement: association by literature curation

Genes (26):
RANBP3, CALR, RANBP17, PKD1, RANBP3L, STRADB, XPO5, DESI2, XPO1, NUP42, RAN, TPR, SMURF1, XPO7, EGR2, ADAR, TGFB1, NUP214, XPO4, CSE1L, XPO6, CHORDC1, ANKLE1, CCHCR1, STRADA,
NUTF2

Gene list: protein export from nucleus
The directed movement of a protein from the nucleus into the cytoplasm. (Gene Ontology, GO_0006611)
Link: http://amigo.geneontology.org/amigo/term/GO:0006611
